Parabrachial nucleus, lateral division
Mus musculus (genes given as human orthologs), Harmonizome dataset Allen Brain Atlas Adult Mouse Brain Tissue Gene Expression Profiles

Set type: tissue
Association: gene-tissue associations by differential expression of gene across tissues
Measurement: gene expression by in situ hybridization

High expression (271):
ME1 ITGA8 H2BW2 IL12A TAMM41 CRYGB RPGRIP1L COXFA4L2 FEN1 LILRB4 SIMC1 BTNL9 DRD5 PEG3 CERS1 LPCAT2 ZCCHC4 FIRRM SPX VSX1 SPAG11B METTL16 STBD1 OAS2 PHF1
HMGCLL1 FAM221B WASHC4 TVP23A CXXC4 ZNF526 S100A13 KLK10 POLG2 STAG2 LRRC24 FTO RPS4Y1 WDFY2 PLPP4 AMIGO3 C8A DCAF15 IRX4 PSIP1 TACR2 RPS20 KCNK5 WDR54 CYTH4
EPB41L4A DNTTIP1 NEK3 C5orf63 NHEJ1 SHROOM4 DDX51 CREBRF UBE3D LRRC75B NAP1L5 CRYGN VIRMA RWDD1 SUN3 PHF8 PARD3B SMARCAL1 AIDA HNRNPR SNRPD1 RAC3 TMX4 FIGNL1 SETD1A
PAX5 GJD3 TMEM86B FCHSD1 HMCN1 WTAP SLC7A7 SPACA3 PDRG1 GPR39 APOH SMIM1 ENPP4 WDR41 FCHSD2 FLII ZNF449 RPS18 RC3H1 PRICKLE3 SAFB2 SMAD9 PRR14L S100A14 DIAPH1
NEUROD4 DTWD2 HPSE RPAIN DNAI2 SCRT2 USP6NL TUFT1 OGG1 CCDC177 TRIM23 ADIPOR1 CECR2 AGK CITED1 HTRA4 SALL2 GGPS1 ZNF235 TBC1D5 ERRFI1 SARNP SLC29A2 NAXE TSEN15
CFDP1 ZCCHC2 EPHB1 BTBD2 MCOLN3 ARL4C HIGD1A ZIK1 S100A9 MAPKBP1 SLC6A2 NSD2 ALG5 ZNF483 TMEM150B TIMM9 TMEM132C TSKS DVL1 APLN EIF1AX NYAP1 ARHGAP15 NOP14 PHTF1
MSANTD1 CENPC C19orf81 LPCAT1 NUP210L POR TMEM117 ATP6V1G3 NFATC2 GDPD1 GPATCH11 SEM1 BRIX1 PPEF1 CYSRT1 SH3TC1 EDEM3 KLHL1 SQLE PLXNA1 C5orf15 KCNJ1 NUB1 IFT122 CEP15
GTPBP4 GLYR1 SIX6 TMX3 EFNA2 TNKS ATP9A PROP1 PTX3 CIDEC CTPS2 ZFP90 HCFC1R1 WDR59 B3GALNT2 C3AR1 NSUN4 FARSA FGD1 UGT1A6 RECQL TMEM102 DPM2 BEGAIN PCP2
PYGL MYBPHL TMCO6 CASQ2 RIMKLB PIM2 PPP2R5B SLC7A6 BEST1 IQCB1 RICTOR RUNDC3B CBX1 CSF3R MTERF3 PTOV1 SOS1 FAABTP TCF7L1 DYNLT1 HTRA2 ZNF219 MAZ IKBIP DCUN1D5
TESPA1 CFL2 CALCB RUVBL2 MOGS FAM181B MRPL41 HDAC11 OR4B1 FAT1 LARP4B LRRC10B RNF113A SCAMP1 TXNL4A CCPG1 ETF1 IFT43 PCYT2 HERPUD2 MMP13 DNAJC12 PCDHGC4 CCDC198 MAB21L1
HOXA6 GEMIN8 HEATR5A DHX35 RAB9B KRT40 RAD21 EN1 SPIN1 DIPK2A DNASE1 KRT39 NQO2 INSC SH3RF2 RXYLT1 KANSL3 POMT1 MRFAP1 GRP GPR180

Low expression (224):
CCDC182 C10orf62 AP5M1 CLEC4G OR1L6 SURF6 OR2T6 OR4C45 TIMM22 STMND1 PIGW SSPN PPP1CA VPS16 NEMP1 SLC25A32 ACVR1C TWF2 SMTNL2 SHMT1 ANXA13 ALG9 NPM3 MPG PCK1
CYP3A5 ANO2 KCNH6 PLPP2 CIMAP1C TEX36 MAGT1 KDM8 SEC63 CNGA1 ARHGAP30 TIPARP MFSD2B HAO2 PDC PRRX1 CCNJ C12orf60 CXCL17 PKD1L2 CNOT8 L3HYPDH UQCRQ NKAIN2 EFCAB7
GEMIN5 GLIPR2 CINP TRPM6 REC114 ZC3H12B CASP8AP2 ABL2 TRAM2 RNF2 PHF7 PLAC1 NRARP TRIB3 TOR4A EGR4 GALC VKORC1 HDGFL2 SEC16A OR2T1 DPM3 BCAT2 CDC42EP5 METTL22
TAPBPL ISY1-RAB43 NT5E USB1 TMEM114 IFT56 AZIN1 CIAO3 EEFSEC CSRNP2 SLC12A7 NAA60 C1D VPS54 GBP7 TAF7L TMEM248 IL34 A3GALT2 FOXG1 DHFR C19orf25 OR8D4 GMNC SLC4A1
MTMR10 KDF1 THRB MED7 C1QTNF9B SPMIP5 NOP16 ADAMTS20 RIOK1 KLHL32 ACOT8 RASSF7 AP3B1 SH3RF3 TIPE1 TARM1 ZNF416 FTCD BNIP2 ZDHHC5 NEURL2 LAT2 ZXDC DDIAS SGIP1
FZD2 SERP1 IRF4 GLMP CLDN6 G6PC1 VPS4A SPRYD4 ILF2 ARL14 SLC35D4 EBP IFIT1B PLEK2 FJX1 GAS2L3 GPA33 SLC26A2 OR56A3 PELI1 MKRN1 CCS PGK2 WDR36 GP6
LPAR5 LRMDA QPRT MGAT1 TMEM160 WIPF1 TGM6 CARM1 TNFAIP2 CCT6B JMJD4 OR6A2 NECTIN2 XKR8 ITGAM MTRF1L PKP4 SOCS6 LMO7 KRT8 ZNF623 C11orf24 MUSK UGT3A1 LAIR1
TRAK2 PPEF2 RAD51AP1 RMND1 MTMR6 BCL2L2 ERN2 SFXN2 NAA16 MAPK1IP1L RNF40 GPX8 POU2AF3 ULBP1 COL19A1 NEURL4 MPZL2 TMEM209 AURKC ARL11 MYPN FANCB MPZL3 FILIP1 NXPH2
PEX11A GPATCH8 ARHGAP25 PRSS41 UTP25 DNASE2 IFI35 TEX44 CD86 CRABP2 PRPS1L1 SNRPD2 CABP2 ZMYND8 HOXA7 VANGL1 WDR86 TERB1 EVI2B TMEM38A UCHL5 SLC35B3 KPRP ATAD2
